Organism: Homo sapiens
Source: Enrichr library PFOCR Pathways 2023
Set type: genes read from a pathway figure of a published paper
Resource: https://pfocr.wikipathways.org/

Genes (11):
IRF1, IFNE, STAT1, IFNAR2, IFNAR1, JAK2, IFNK, JAK1, STAT2, IRF9, TYK2

Gene set: PMC7141597 F1
Study: PMC7141597
